type I interferon-mediated signaling pathway
Xenopus laevis, Gene Ontology annotations

The series of molecular signals initiated by type I interferon binding to its receptor on the surface of a target cell, and ending with the regulation of a downstream cellular process, e.g. transcription. Type I interferons include the interferon-alpha, beta, delta, episilon, zeta, kappa, tau, and omega gene families.

Identifier: GO:0060337
Synonyms: type I interferon signaling pathway; type I interferon-activated signaling pathway
Parent terms: is a interferon-mediated signaling pathway; part of cellular response to type I interferon
Aspect: biological process
Evidence codes: IEA electronic annotation

Genes annotated directly (3):
- stat1.L (signal transducer and activator of transcription 1 L homeolog): acts upstream of or within, IEA
- stat1.S (signal transducer and activator of transcription 1 S homeolog): acts upstream of or within, IEA
- stat4.L (signal transducer and activator of transcription 4 L homeolog): acts upstream of or within, IEA
